Premature aging syndrome
Homo sapiens, DisGeNET, all sources

UMLS: C0231341
Class: Disease or Syndrome

Score 0.3 or more (4):
- WRN (WRN RecQ like helicase)
- KL (klotho)
- ERCC6 (ERCC excision repair 6, chromatin remodeling factor)
- APP (amyloid beta precursor protein)

Score 0.1 to 0.3 (3):
- EXT1 (exostosin glycosyltransferase 1)
- BLM (BLM RecQ like helicase)
- LMNA (lamin A/C)

Score below 0.1, mostly text-mined (129):
RECQL4 TP53 ZMPSTE24 SIRT1 CISD2 ATM FGF23 HTRA2 BMAL1 CDKN2A CSH1 CSH2 HSPA9 IGF1 SPRTN BMI1 BUB1B CDKN1A ERCC8 CYP27A1 DKC1 ELN EMD ERCC2 SOD1
SOX2 TH VDR ANGPTL2 ROBO3 ADCYAP1 AGTR2 APOE AR ASIP ASPA BCL2 BRCA1 C3 CASP2 CAT CAV1 RUNX2 CYLD DPP4 EIF4G2 ELK1 EPHB2 ERCC3 ERCC4
EFEMP1 FGF1 FOXO3 FUS G6PD GLO1 GUSB H1-4 IGFBP3 IL1A IL1B LBR LPA MDM2 MECP2 MMP9 MUC1 MYOD1 NFE2L2 SERPINE1 PIN1 POLG MAPK1 PSMD2 PYCR1
RAD51 RBBP4 SCT SFRP1 SRSF5 SLC3A2 SNAI2 SOD2 SOD3 SRF TERC TERF2 TFAM TOP3A VCP XPO1 CUL4A IKBKG TP63 BANF1 RECQL5 ATG5 TBPL1 CLOCK NCOR2
CFDP1 PPARGC1A TUSC2 SIRT2 EXOSC2 KCNH4 SENP6 A1CF GEMIN4 FOXP3 SIRT6 APTX ENOSF1 NHP2 TWNK WRNIP1 CHMP1B TNMD SMURF2 ROPN1L SPNS1 KCNH8 TMEM201 ASPM IS1
COPD C1R COMMD3-BMI1 H3P10
